Therapeutic Target Database, successful target

Drugs by highest clinical status
Approved: Factor viia (modulator)
Phase 3: Vatreptacog alfa (activated) (modulator); BAX-817 (inhibitor)
Phase 2/3: Activated recombinant FVII-albumin fusion protein (modulator)
Phase 1/2: Recombinant factor VIIa PEGylated liposomal (modulator)
Phase 1: F-7TG (modulator); Eptacog alfa (modulator); CB-813 (modulator)
Discontinued in Phase 2/3: BAY 86-6150 (modulator)
Discontinued in Phase 2: RNAPc2 (modulator)
Investigative: Factor-VIIa-XTEN (modulator); Human recombinant factor VIIa (modulator); MOD-5023 (modulator); Long-acting Factor VII conjugate (modulator); 4-(3,4-Diethoxy-benzylamino)-benzamidine (inhibitor); 4-(4-Benzyloxy-3-methoxy-benzylamino)-benzamidine (inhibitor); Fucose (inhibitor)

Function: Initiates the extrinsic pathway of blood coagulation. Serine protease that circulates in the blood in a zymogen form. Factor VII is converted to factor VIIa by factor Xa, factor XIIa, factor IXa, or thrombin by minor proteolysis. In the presence of tissue factor and calcium ions, factor VIIa then converts factor X to factor Xa by limited proteolysis. Factor VIIa will also convert factor IX to factor IXa in the presence of tissue factor and calcium.
EC number: EC 3.4.21.21
Class: Peptidase
Synonyms: Serum prothrombin conversion accelerator; SPCA; Proconvertin; Eptacog alfa
Gene: F7
Target: Coagulation factor VII (F7)
